Nod like receptor NLR signaling pathway
Rattus norvegicus, Wikipathways, Enrichment Map gene sets

Identifier: WP1294

Genes (8):
- Ikbkg (inhibitor of nuclear factor kappa B kinase regulatory subunit gamma)
- Chuk (component of inhibitor of nuclear factor kappa B kinase complex)
- Ephb2 (Eph receptor B2)
- Rela (RELA proto-oncogene, NF-kB subunit)
- Ikbkb (inhibitor of nuclear factor kappa B kinase subunit beta)
- Cd40 (CD40 molecule)
- Map3k7 (mitogen activated protein kinase kinase kinase 7)
- Mapk8 (mitogen-activated protein kinase 8)
